Phenotype: increased oligodendrocyte number
Species: Mus musculus
Database: Mouse Genome Informatics, Mammalian Phenotype annotations of single-gene genotypes
Description: greater number of cells of the central nervous system that form the insulating myelin sheath of axons in the CNS
Identifier: MP:0010160
Synonyms: increased oligodendroglia number; increased oligodendroglial cell number; increased oligoglia number; increased oligoglial cell number
Parent terms: is a abnormal oligodendrocyte morphology

Genes whose perturbation gives this phenotype (10):
- Akr1c14 (aldo-keto reductase family 1, member C14): Akr1c14<tm1.1Penn>/Akr1c14<tm1.1Penn> PMID:34400844
- Eif2b5 (eukaryotic translation initiation factor 2B, subunit 5 epsilon): Eif2b5<tm1Itl>/Eif2b5<tm1Itl> PMID:20826436
- Gjc2 (gap junction protein, gamma 2): Gjc2<tm2.1Kwi>/Gjc2<tm2.1Kwi> PMID:21750683; Gjc2<tm2.1Kwi>/Gjc2<+> PMID:21750683
- Map2k1 (mitogen-activated protein kinase kinase 1): Map2k1<tm2.1Chrn>/Map2k1<tm2.1Chrn> PMID:29590634
- Mgat5b (mannoside acetylglucosaminyltransferase 5, isoenzyme B): Mgat5b<tm1Nta>/Mgat5b<tm1Nta> PMID:23761899
- Plp1 (proteolipid protein (myelin) 1): Plp1<jp-rsh>/Plp1<jp-rsh> PMID:1694232; Plp1<jp-rsh>/Y PMID:1694232; Plp1<jp-rsh>/Plp1<+> PMID:1944806
- Pten (phosphatase and tensin homolog): Pten<tm1Engc>/Pten<tm1Engc> PMID:24470394
- Rsph9 (radial spoke head 9 homolog (Chlamydomonas)): Rsph9<em1Jwji>/Rsph9<em1Jwji> PMID:32709945
- Tnfrsf21 (tumor necrosis factor receptor superfamily, member 21): Tnfrsf21<tm1Arte>/Tnfrsf21<tm1Arte> PMID:21725297
- Zfp365 (zinc finger protein 365): Zfp365<tm1That>/Zfp365<tm1That> PMID:24481677
